Gene set: LARP7
Species: Homo sapiens
Database: Harmonizome dataset NURSA Protein-Protein Interactions
Description: La ribonucleoprotein domain family, member 7. This gene encodes a protein which is found in the 7SK snRNP (small nuclear ribonucleoprotein). This snRNP complex inhibits a cyclin-dependent kinase, positive transcription elongation factor b, which is required for paused RNA polymerase II at a promoter to begin transcription elongation. A pseudogene of this gene is located on chromosome 3. Alternative splicing results in multiple transcript variants. [provided by RefSeq, May 2012] (NCBI Entrez Gene Database, 51574)
Link: http://www.ncbi.nlm.nih.gov/gene/51574
Set type: interacting protein
Association: protein-protein associations by co-occurrence of proteins in complexes recovered using IP-MS
Measurement: protein complex by immuno-precipitation followed by mass spectrometry

Genes (4):
HEXIM1, CCNT1, CDK9, MEPCE
